GO term: oxidoreductase activity, acting on a sulfur group of donors
Species: Escherichia coli K-12
Database: Gene Ontology annotations
Description: Catalysis of an oxidation-reduction (redox) reaction in which a sulfur-containing group acts as a hydrogen or electron donor and reduces a hydrogen or electron acceptor.
Identifier: GO:0016667
Synonyms: oxidoreductase activity, acting on sulphur group of donors
Parent terms: is a oxidoreductase activity
Child terms with annotated genes: disulfide oxidoreductase activity (19); oxidoreductase activity, acting on a sulfur group of donors, NAD(P) as acceptor (10); oxidoreductase activity, acting on a sulfur group of donors, disulfide as acceptor (6); oxidoreductase activity, acting on a sulfur group of donors, quinone or similar compound as acceptor (10)
Aspect: molecular function
Evidence codes: IEA electronic annotation

Genes annotated directly (1):
- msrP (protein-L-methionine sulfoxide reductase catalytic subunit MsrP): enables, IEA

Further genes annotated to more specific terms (36):
- ahpF (alkyl hydroperoxide reductase, AhpF component)
- bisC (biotin sulfoxide reductase)
- ccmG (thiol:disulfide oxidoreductase CcmG)
- ccmH (holocytochrome c synthase CcmH component)
- cysH (phosphoadenosine phosphosulfate reductase)
- cysI (sulfite reductase, hemoprotein subunit)
- cysJ (sulfite reductase, flavoprotein subunit)
- dmsA (dimethyl sulfoxide reductase subunit A)
- dmsB (dimethyl sulfoxide reductase subunit B)
- dmsC (dimethyl sulfoxide reductase subunit C)
- dnaJ (chaperone protein DnaJ)
- dsbA (thiol:disulfide oxidoreductase DsbA)
- dsbB (protein thiol:quinone oxidoreductase DsbB)
- dsbC (protein disulfide isomerase DsbC)
- dsbD (thiol-disulfide exchange protein DsbD)
- gor (glutathione reductase (NADPH))
- grxA (reduced glutaredoxin 1)
- grxB (reduced glutaredoxin 2)
- grxC (reduced glutaredoxin 3)
- grxD (glutaredoxin 4)
- lpd (lipoamide dehydrogenase)
- msrA (methionine sulfoxide reductase A)
- msrB (methionine sulfoxide reductase B)
- msrC (free methionine-(R)-sulfoxide reductase)
- rclA (cupric reductase RclA)
- sthA (soluble pyridine nucleotide transhydrogenase)
- trxA (thioredoxin 1)
- trxB (thioredoxin reductase)
- trxC (thioredoxin 2)
- yfcG (disulfide bond oxidoreductase YfcG)
- yghU (disulfide reductase/organic hydroperoxide reductase)
- ynfE (putative selenate reductase YnfE)
- ynfF (putative selenate reductase YnfF)
- ynfG (putative oxidoreductase YnfG)
- ynfH (putative menaquinol dehydrogenase)
- yqjG (glutathionyl-hydroquinone reductase YqjG)
